Organism: Homo sapiens
Source: Alliance of Genome Resources disease annotations
Evidence codes: IAGP association of genotype and phenotype

Associated genes (1):
- IRF2BP2 (interferon regulatory factor 2 binding protein 2): implicated, IAGP

Disease: common variable immunodeficiency 14
A common variable immunodeficiency that has material basis in heterozygous mutation in the IRF2BP2 gene on chromosome 1q42.
Identifier: DOID:0081156
Synonyms: CVID14; IRF2BP2-RELATED CONDITION
Parent terms: is a autosomal dominant disease; is a common variable immunodeficiency
